Gene list: cytoskeleton-dependent cytokinesis (GO:0061640)
Species: Saccharomyces cerevisiae
Database: YeastEnrichr library GO Biological Process 2018
Set type: genes annotated to a Gene Ontology biological process

Genes (13):
CDC12, SPR3, SHS1, HOF1, CDC10, TPM2, DBF20, INN1, CDC11, SPR28, CDC3, CDC15, ELM1
